TG(18:2(9Z,12Z)/20:3n6/20:4(8Z,11Z,14Z,17Z))
Homo sapiens, Harmonizome dataset HMDB Metabolites of Enzymes

Link: http://www.hmdb.ca/metabolites/HMDB52676
Set type: metabolite
Association: protein-metabolite associations by manual literature curation
Measurement: association by literature curation

Genes (34):
APOA1, APOA4, APOA5, APOB, APOC3, APOE, CD36, CEL, CES1, CETP, CPT1A, CPT1B, CPT2, DGAT1, DGAT2, LIPA, LIPC, LIPE, LIPF, LIPG, LPL, MGLL, MOGAT1, MOGAT2, MOGAT3,
MTTP, P4HB, PLB1, PNLIP, PNLIPRP1, PNLIPRP2, PNPLA3, PNPLA4, SLC27A1
